Set: CNN3
Species: Homo sapiens
Database: Harmonizome dataset Pathway Commons Protein-Protein Interactions
Description: calponin 3, acidic. This gene encodes a protein with a markedly acidic C terminus; the basic N-terminus is highly homologous to the N-terminus of a related gene, CNN1. Members of the CNN gene family all contain similar tandemly repeated motifs. This encoded protein is associated with the cytoskeleton but is not involved in contraction. [provided by RefSeq, Jul 2008] (NCBI Entrez Gene Database, 1266)
Link: http://www.ncbi.nlm.nih.gov/gene/1266
Set type: interacting protein
Association: protein-protein associations from low-throughput or high-throughput protein-protein interaction data
Measurement: association by data aggregation

Genes (498):
HSPH1, HCFC1, HSPD1, CHEK1, IGKV1-5, HNRNPH2, HSPA1L, HSPA9, AKAP11, PTBP1, RPLP0, KRT6C, RPS14, RPL4, RPL6, EXOSC2, PDCD2L, HP1BP3, FNIP1, SLC25A3, PFN1, ATG16L1, AASDHPPT, KYAT3, YBX1,
KRT13, DDB1, UBE2O, SLX1B, CHD4, DUT, HSD17B4, RPL15, UBA52, ACACA, SLC25A6, DGAT2L7P, TK1, EEF1B2, HADHA, PARP1, LARP1, PSMB1, EMD, H2BC21, IGF2BP3, PRDX2, UBA5, RPL36, RPL14,
RPL19, HSP90AA1, SEC23A, KEAP1, NUP88, KRT14, LYAR, RRP1, DDX27, KRT75, RPS9, SSBP1, PRPF31, WDR77, RPL5, SDHB, UNC80, ANKRD17, TUFM, VKORC1, U2SURP, POLR2G, GPATCH4, ALKBH2, RPS4X,
RRS1, ATG7, CPSF1, PABPC1, PRDX1, RPS6, DHX15, RPS2, SYNCRIP, PAN2, PRPF19, EEF2, SEC23B, MEPCE, RPL10, HNRNPF, MYBBP1A, CTPS1, RPS10, YAE1, CSTB, PRH2, ALDH3A2, HNRNPA3, GAPDH,
RSL1D1, TCP1, GFM2, LLGL1, PCDH18, SLC25A5, PRPF6, FBL, RPS25, KRT71, IGF2BP1, RPL3, RCN2, ZC3HAV1L, PRKAG1, ALB, ACTB, KRT2, RPS15A, PPP2CA, MRPL58, DKC1, UBC, TIA1, H1-0,
HACD3, PPA1, KBTBD6, PABPC4, H2AZ2, ATP5F1A, TRA2A, PRKCI, GRSF1, RPS7, HSPA7, DDX3X, KRT10, COXFA4, RNMT, LGMN, TECPR1, NIPSNAP2, MTREX, RPS3, SEC24B, FYN, RPL23A, NUCLEOLIN, C8orf33,
HSPA4, TUBB1, PPP2R2B, WDFY3, PPIA, RFC5, KRT24, C18orf32, PDXK, GRWD1, RNF138, AMPD1, LSM2, GFAP, KRT9, RANGAP1, GYS1, NUP210, IARS1, EXOSC10, CALR, TUBA4A, CTTN, SLX4, POFUT2,
TUBB2A, DDX17, NKRF, COA6, RPL28, HSPA6, MRPL44, CBR3, HSP90AB1, THOC6, SNRPA, KRT1, RPS16, RPL11, NPM1, GABARAPL1, FARSB, SRSF1, PRDX4, SNRPC, BCAS2, PLOD1, PRKAA1, DMWD, DNAAF4,
GSTP1, NIP7, PDIA6, RBM39, RPS13, RPS20, EIF6, SNRPD1, HADHB, CDC5L, PCBP1, RCBTB1, LRRC1, C1QBP, AIFM1, RPL27, CUL3, TBC1D15, TAF15, PSME3, C11orf58, RTCB, SF3B1, SRSF3, GTF2I,
TFG, RO60, GFM1, DNAJA1, HOXB9, TCOF1, RPL18A, AHCYL2, DHX57, EIF4A1, HNRNPM, GABARAPL2, APOBEC3B, SDHA, SRSF7, FAU, MRPL15, SQSTM1, NEK9, PPP2R2C, RPL7A, IGHA1, CTSA, SNRPG, RBMXL2,
HSDL2, RPL22, DNAJC9, PEX5, DDX21, IPO5, MSH6, TPI1, WBP2, NCOA7, RPL31, YWHAZ, VIM, BAG4, PIN1, FTSJ3, NXF1, HAT1, ARG1, ZNF282, BRIX1, RANBP6, SERBP1, SFPQ, TUBA1C,
RPL13, ATG16L2, GAR1, U2AF2, HNRNPA1, RPL26L1, ILF2, RBBP4, SNRPD3, NUDT21, SNRPD2, ENO1, ELAVL1, MOV10, HSD17B10, RPS23, TXN, HNRNPA0, LARP7, NUDT16L1, RPS18, MTHFD1, SH3GLB1, SF3B3, PPM1G,
SRC, MRPS11, EXOSC4, NEDD4, HSPA1B, TIMM50, SMARCB1, RPS24, EEF1A2, XRN2, FASN, HSP90B1, EEF1G, YTHDF2, GPN3, MRPS16, EXOSC1, BCKDHA, RRBP1, H4C6, HNRNPH1, G3BP1, DDX24, RPS17, PLS3,
KHSRP, HNRNPU, RPS5, SNRNP200, RPL23, KRT5, NUP188, SPTAN1, ROCK2, DHX30, LCP1, EXOSC9, HNRNPL, EPB41L3, RBM14, NSMAF, PARK7, SRSF5, PRKDC, RPL10L, ZC3H4, CSNK2B, HNRNPH3, TEFM, LGALS3BP,
HNRNPC, EDARADD, NOP2, HNRNPK, CKB, TSR1, SEC24A, GPHN, XRCC5, RPL8, CLTCL1, HOXC9, SLK, DAZAP1, NRDC, HSP90AA2P, KCNH2, TNRC6B, DAP3, RBM28, FUS, HNRNPA2B1, CWC15, DDX1, RPS8,
HLA-B, ATG4B, CSNK2A1, H1-10, YWHAE, GNL3, TOP1, ATG3, H2BC13, GPC4, RPL12, CAD, IGF2BP2, POLR1A, MDH2, PCBD1, HSPE1, SNRPB, SSB, TUBB, TIAL1, RNH1, TTLL12, PPP2R2D, MATR3,
SNRPE, DHX9, RPL10A, SCRIB, RPL7L1, HNRNPAB, PRKCZ, ZNF510, GNPAT, DDX5, ATG5, RPLP2, GLA, YWHAQ, ATP5F1B, TRAP1, DEPDC7, ENO2, PLRG1, SART1, TEX10, PSMC4, YLPM1, RPL18, PSME3IP1,
PPP1CC, GPC6, YBX3, HSPA8, SRSF10, RPL30, HNRNPR, MPP2, RPF2, ARID1B, EEF1A1, TSR2, H1-2, STBD1, CPSF6, SRRM2, NUP93, PPP2R1A, ILF3, HNRNPDL, MRPS31, DNAJC10, AHCY, CLTC, RPL21,
PRDX3, SLC5A3, TUBB4B, PUF60, RPL24, NUDT1, MCM3, TBC1D4, U2AF1, EWSR1, MICU1, KRT16, ATP1A2, SEC24C, MRPL9, MDH1, RAB3GAP2, CBS, HNRNPD, PDHB, HPRT1, MRPL41, MRPS21, YTHDC2, RPL37A,
RAD54L2, PWP1, RPLP1, GABARAP, SDE2, SSR4, DSP, NIPSNAP1, MIF, UBR5, ACTBL2, GMPPA, EIF5A, CCT2, HSPA5, XRCC6, FLCN, EFTUD2, NAP1L1, H2AC4, SNRNP70, FTO, TMEM160
